Organism: Mus musculus
Source: Mouse Genome Informatics, Mammalian Phenotype annotations of single-gene genotypes

Genes whose perturbation gives this phenotype (2):
- Edn2 (endothelin 2): Edn2<tm1Ywa>/Edn2<tm1Ywa> PMID:24763822
- Foxc1 (forkhead box C1): Foxc1<tm1Blh>/Foxc1<tm1Blh> PMID:16412416

Phenotype: abnormal ovarian medulla morphology
any structural anomaly of the highly vascular stroma found in the center of the ovary that forms from embryonic mesenchyme and contains blood vessels, lymphatic vessels, and nerves; this stroma forms the tissue of the hilum by which the ovarian ligament is attached, and through which the blood vessels enter
Identifier: MP:0013609
Synonyms: abnormal medulla of ovary morphology; abnormal medulla ovarii (zona vasculosa) morphology; abnormal zona vasculosa of Waldeyer morphology
Parent terms: is a abnormal ovary morphology
